Organism: Homo sapiens
Source: Orphanet rare diseases and associated genes

Associated genes (1):
- GP1BA (glycoprotein Ib platelet subunit alpha): disease-causing germline mutation(s), PMID:2052556

Disease: Pseudo-von Willebrand disease
A bleeding disorder characterized by mild to moderate mucocutaneous bleeding, which becomes more pronounced during pregnancy or following ingestion of drugs that have anti-platelet activity. This disease is due to hyperresponsive platelets, resulting in thrombocytopenia.
Identifier: ORPHA:52530
Parent terms: is a Rare hemorrhagic disorder due to a qualitative platelet defect
